# cohesin complex

Organism: Candida albicans SC5314
Source: Gene Ontology annotations
Aspect: cellular component
Evidence codes: IBA biological aspect of ancestor; IEA electronic annotation

A protein complex that is required for sister chromatid cohesion in eukaryotes. The cohesin complex forms a molecular ring complex, and is composed of structural maintenance of chromosomes (SMC) and kleisin proteins. For example, in yeast, the complex is composed of the SMC proteins Smc1p and Smc3p, and the kleisin protein Scc1p. In vertebrates, the complex is composed of the SMC1 (SMC1A or SMC1B) and SMC3 heterodimer attached via their hinge domains to a kleisin (RAD21, REC8 or RAD21L) which links them, and one STAG protein (STAG1, STAG2 or STAG3).

Genes annotated directly (3):
- SMC1 (cohesin subunit): part of, IEA; IBA
- MCD1 (kleisin alpha): part of, IEA
- IRR1 (Irr1p): part of, IBA

Further genes annotated to more specific terms (2):
- REC8
- SMC3 (cohesin subunit)

Identifier: GO:0008278
Synonyms: SMC/kleisin ring complex
Parent terms: is a protein-containing complex; part of chromosome
Child terms with annotated genes: mitotic cohesin complex (3)
